Relations of Homo sapiens MCC in curated interaction databases, through Pathway Commons

MCC interacts with ACACA (IntAct) [PMID 17353931]; ACAT1 (IntAct) [PMID 17353931]; ACAT2 (IntAct) [PMID 17353931]; ACOT13 (IntAct) [PMID 17353931]; AGAP2 (BioGRID) [PMID 33961781]; AGAP3 (BioGRID) [PMID 33961781]; AHCY (IntAct) [PMID 17353931]; AIMP1 (IntAct) [PMID 17353931]; AK2 (IntAct) [PMID 17353931]; AKR1B1 (IntAct) [PMID 17353931]; ALDOB (IntAct/BioGRID) [PMID 24412244]; AMOTL2 (BioGRID) [PMID 33961781]; ANKS1B (BioGRID) [PMID 33961781]; ANP32B (IntAct/BioGRID) [PMID 24412244]; ANXA2 (IntAct) [PMID 17353931]; APEH (IntAct) [PMID 17353931]; APEX1 (IntAct) [PMID 17353931]; APP (BioGRID) [PMID 21832049]; APRT (IntAct) [PMID 17353931]; ARRB2 (BioGRID) [PMID 33961781]; ASH1L (BioGRID) [PMID 33961781]; ATP6V1E1 (IntAct) [PMID 17353931]; BAAT (IntAct/BioGRID) [PMID 24412244]; BBX (BioGRID) [PMID 33961781]; BCAS2 (IntAct) [PMID 17353931].
MCC interacts with BLOC1S6 (BioGRID) [PMID 33961781]; BRD1 (IntAct/BioGRID) [PMID 31753913, 32296183, 33961781]; BRPF3 (BioGRID) [PMID 31753913]; C11orf58 (IntAct) [PMID 17353931]; C8orf33 (IntAct/BioGRID) [PMID 32296183]; C8orf48 (IntAct/BioGRID) [PMID 32296183]; CACYBP (IntAct) [PMID 17353931]; CAPZA1 (IntAct) [PMID 17353931]; CAPZB (IntAct/BioGRID) [PMID 17353931, 35271311]; CAVIN1 (BioGRID) [PMID 33961781]; CBR1 (IntAct/BioGRID) [PMID 17353931]; CBX5 (IntAct/BioGRID) [PMID 21988832]; CBX8 (IntAct/BioGRID) [PMID 32296183]; CBY1 (BioGRID) [PMID 33961781]; CCAR2 (IntAct/BioGRID) [PMID 26186194, 28514442, 33961781]; CCDC112 (IntAct/BioGRID) [PMID 32296183]; CCDC146 (IntAct/BioGRID) [PMID 32296183]; CCDC180 (IntAct/BioGRID) [PMID 24412244]; CCDC185 (IntAct/BioGRID) [PMID 32296183]; CCDC187 (BioGRID) [PMID 32296183]; CCDC83 (IntAct/BioGRID) [PMID 28514442, 33961781]; CCNA1 (IntAct/BioGRID) [PMID 17353931]; CDC14B (IntAct/BioGRID) [PMID 24412244]; CDK4 (IntAct) [PMID 17353931]; CDK8 (IntAct/BioGRID) [PMID 24412244].
MCC interacts with CDKL3 (IntAct/BioGRID) [PMID 32296183]; CDKN2A (IntAct) [PMID 17353931]; CEP131 (BioGRID) [PMID 33961781]; CEP290 (BioGRID) [PMID 33961781]; CEP350 (BioGRID) [PMID 33961781]; CEP57L1 (IntAct/BioGRID) [PMID 32296183]; CEP78 (BioGRID) [PMID 33961781]; CEP95 (IntAct/BioGRID) [PMID 32296183]; CERK (BioGRID) [PMID 33961781]; CFAP58 (IntAct/BioGRID) [PMID 32296183]; CHUK (HPRD) [PMID 14743216]; CIBAR1 (BioGRID) [PMID 33961781]; CLIC1 (IntAct) [PMID 17353931]; CLIC4 (IntAct) [PMID 17353931]; CLTC (IntAct/BioGRID) [PMID 17353931]; CMPK1 (IntAct) [PMID 17353931]; CNBP (IntAct) [PMID 17353931]; COMT (IntAct) [PMID 17353931]; COPB2 (IntAct) [PMID 17353931]; COPS6 (IntAct) [PMID 17353931]; CRY2 (BioGRID) [PMID 33961781]; CRYZ (IntAct) [PMID 17353931]; CS (IntAct) [PMID 17353931]; CSDE1 (IntAct) [PMID 17353931]; CSNK1A1 (BioGRID) [PMID 35271311].
MCC interacts with CSNK1D (IntAct/BioGRID) [PMID 17353931, 32707033, 33961781]; CSNK1E (IntAct/BioGRID) [PMID 17353931, 21900206, 23455922, 26496610, 32707033, 33961781 and 1 more]; CUL1 (IntAct/HPRD) [PMID 14743216, 17353931]; CUL2 (IntAct) [PMID 17353931]; CUTA (IntAct) [PMID 17353931]; CYB5B (IntAct) [PMID 17353931]; CYCS (IntAct) [PMID 17353931]; CYLC2 (IntAct/BioGRID) [PMID 24412244]; DAB2IP (IntAct/BioGRID) [PMID 28514442, 33961781]; DACH1 (BioGRID) [PMID 33961781]; DCUN1D1 (IntAct) [PMID 17353931]; DDOST (IntAct) [PMID 17353931]; DDX21 (IntAct) [PMID 17353931]; DECR1 (BioGRID) [PMID 33961781]; DFFA (IntAct/BioGRID) [PMID 17353931]; DIP2A (BioGRID) [PMID 33961781]; DLG1 (IntAct) [PMID 29144123, 30126976]; DNAAF4 (IntAct/BioGRID) [PMID 32296183]; DNM2 (IntAct) [PMID 17353931]; DRG1 (IntAct) [PMID 17353931]; DUSP3 (IntAct) [PMID 17353931]; DYNC1I1 (IntAct/BioGRID) [PMID 21900206]; DZIP1 (BioGRID) [PMID 33961781]; ECH1 (IntAct) [PMID 17353931]; ECHS1 (IntAct) [PMID 17353931].
MCC interacts with EEF1B2 (IntAct) [PMID 17353931]; EEF1D (IntAct) [PMID 17353931]; EFCAB7 (BioGRID) [PMID 33961781]; EGLN3 (BioGRID) [PMID 26972000]; EIF2B1 (IntAct) [PMID 17353931]; EIF3A (IntAct/BioGRID) [PMID 17353931]; EIF3D (IntAct) [PMID 17353931]; EIF3F (IntAct) [PMID 17353931]; EIF3H (IntAct) [PMID 17353931]; EIF3I (IntAct) [PMID 17353931]; EIF4G1 (IntAct) [PMID 17353931]; EIF4H (IntAct) [PMID 17353931]; EIF6 (IntAct) [PMID 17353931]; ELOA (IntAct/BioGRID) [PMID 32296183]; ELP1 (IntAct) [PMID 17353931]; EPRS1 (IntAct/BioGRID) [PMID 17353931]; ERBIN (BioGRID) [PMID 15123239]; ERCC3 (BioGRID) [PMID 33961781]; ERP29 (IntAct) [PMID 17353931]; ESD (IntAct) [PMID 17353931]; ESRRG (IntAct/BioGRID) [PMID 32296183]; ETFA (IntAct) [PMID 17353931]; EXOC3 (BioGRID) [PMID 33961781]; EZR (IntAct/BioGRID) [PMID 17353931, 19555689]; FABP5 (IntAct) [PMID 17353931].
MCC interacts with FAM161A (IntAct/BioGRID) [PMID 32296183]; FBXW11 (HPRD) [PMID 14743216]; FGF16 (IntAct/BioGRID) [PMID 32296183]; FHL1 (IntAct) [PMID 17353931]; FKBP3 (IntAct) [PMID 17353931]; FOXK1 (BioGRID) [PMID 33961781]; FRAT2 (IntAct/BioGRID) [PMID 24412244]; GANAB (IntAct) [PMID 17353931]; GAPVD1 (BioGRID) [PMID 33961781]; GCLM (IntAct) [PMID 17353931]; GLOD4 (IntAct) [PMID 17353931]; GNB1 (IntAct) [PMID 17353931]; GNPDA1 (IntAct) [PMID 17353931]; GOLGA4 (IntAct) [PMID 17353931]; GOT2 (IntAct) [PMID 17353931]; GRB2 (IntAct) [PMID 17353931]; GSPT1 (IntAct) [PMID 17353931]; GTF2E2 (IntAct/BioGRID) [PMID 21988832]; GTF2H1 (BioGRID) [PMID 33961781]; GTF2H4 (BioGRID) [PMID 33961781]; HEMGN (IntAct/BioGRID) [PMID 24412244]; HIF1AN (BioGRID) [PMID 26972000]; HOXB9 (BioGRID) [PMID 33961781]; HOXC9 (BioGRID) [PMID 33961781]; HPRT1 (IntAct/BioGRID) [PMID 17353931].
MCC interacts with HSD17B3 (IntAct/BioGRID) [PMID 24412244]; HSPA4L (IntAct) [PMID 17353931]; HYOU1 (IntAct) [PMID 17353931]; IARS1 (BioGRID) [PMID 17353931]; IKBKB (HPRD) [PMID 14743216]; IKBKG (HPRD) [PMID 14743216]; IMP3 (IntAct/BioGRID) [PMID 32296183, 33961781]; IQCE (BioGRID) [PMID 33961781]; IQGAP2 (HPRD) [PMID 14743216]; JPH1 (BioGRID) [PMID 33961781]; KANSL2 (BioGRID) [PMID 33961781]; KAT5 (IntAct/BioGRID) [PMID 32296183]; KATNAL2 (IntAct) [PMID 17353931]; KCMF1 (BioGRID) [PMID 33961781]; KCTD12 (IntAct) [PMID 17353931]; KEAP1 (IntAct/BioGRID) [PMID 35044719]; KIF15 (BioGRID) [PMID 33961781]; KIF3C (IntAct/BioGRID) [PMID 32296183]; KIFC3 (IntAct/BioGRID) [PMID 32296183]; KLC3 (BioGRID) [PMID 33961781]; KPNA2 (HPRD) [PMID 14743216]; KRT18 (IntAct/BioGRID) [PMID 17353931, 34079125]; KRT37 (BioGRID) [PMID 33961781]; KRT38 (BioGRID) [PMID 33961781]; LETM1 (IntAct) [PMID 17353931].
MCC interacts with LPAR6 (HPRD) [PMID 14743216]; LRPPRC (IntAct/HPRD) [PMID 14743216, 17353931]; LRRC45 (IntAct/BioGRID) [PMID 32296183]; LRRC59 (IntAct) [PMID 17353931]; LTA4H (IntAct/BioGRID) [PMID 17353931]; LUZP1 (BioGRID) [PMID 33961781]; MAGEE1 (IntAct/BioGRID) [PMID 28514442, 32296183, 33961781]; MAP2K2 (IntAct) [PMID 17353931]; MAP3K3 (IntAct) [PMID 14743216]; MAPRE1 (IntAct) [PMID 17353931]; MARS1 (IntAct/BioGRID) [PMID 17353931]; MAST1 (IntAct/BioGRID) [PMID 32707033]; MCM10 (BioGRID) [PMID 33961781]; MCM3 (IntAct) [PMID 17353931]; MCM4 (IntAct) [PMID 17353931]; MCM5 (IntAct) [PMID 17353931]; MCM6 (IntAct) [PMID 17353931]; MCM7 (IntAct) [PMID 17353931]; MCRS1 (BioGRID) [PMID 33961781]; MED29 (BioGRID) [PMID 33961781]; MLEC (IntAct) [PMID 17353931]; MMS19 (IntAct) [PMID 17353931]; MOB4 (IntAct/BioGRID) [PMID 17353931, 33961781]; MRM3 (IntAct) [PMID 17353931]; MRPL14 (IntAct) [PMID 17353931].
MCC interacts with MRPL58 (IntAct) [PMID 17353931]; MRPS16 (IntAct) [PMID 17353931]; MSANTD3 (IntAct/BioGRID) [PMID 24412244]; MSH2 (IntAct) [PMID 17353931]; MSH6 (IntAct) [PMID 17353931]; MTHFD1 (IntAct/BioGRID) [PMID 17353931]; MTHFD2 (IntAct) [PMID 17353931]; MTIF2 (HPRD) [PMID 14743216]; MTNR1A (IntAct/BioGRID) [PMID 26514267]; MYH10 (IntAct/BioGRID) [PMID 17353931]; MYL12A (IntAct) [PMID 17353931]; MYO9B (BioGRID) [PMID 33961781]; NAA10 (IntAct) [PMID 17353931]; NAA15 (IntAct) [PMID 17353931]; NANS (IntAct/BioGRID) [PMID 24412244]; NASP (IntAct) [PMID 17353931]; NDE1 (BioGRID) [PMID 33961781]; NDUFS2 (BioGRID) [PMID 33961781]; NEK2 (IntAct/BioGRID) [PMID 21900206, 33961781]; NFKB1 (HPRD) [PMID 14743216]; NFKB2 (HPRD) [PMID 14743216]; NFKBIB (BIND/IntAct/DIP/BioGRID/HPRD) [PMID 14743216, 26186194, 28514442, 33961781]; NHERF1 (IntAct/BioGRID) [PMID 19555689, 33961781]; NHERF2 (IntAct/BioGRID) [PMID 19555689, 33961781]; NOL12 (IntAct/BioGRID) [PMID 32296183].
MCC interacts with NPEPPS (IntAct) [PMID 17353931]; NPM1 (IntAct) [PMID 17353931]; NUDT21 (IntAct) [PMID 17353931]; NUDT5 (IntAct) [PMID 17353931]; NUP155 (IntAct) [PMID 17353931]; OAT (IntAct) [PMID 17353931]; OTUB1 (IntAct) [PMID 17353931]; PAFAH1B2 (IntAct) [PMID 17353931]; PAICS (IntAct/BioGRID) [PMID 17353931]; PCBP3 (IntAct) [PMID 17353931]; PCCA (IntAct/BioGRID) [PMID 32296183]; PCGF6 (BioGRID) [PMID 33961781]; PCMT1 (IntAct) [PMID 17353931]; PCNA (IntAct) [PMID 17353931]; PDCD10 (IntAct/BioGRID) [PMID 17353931]; PDCD2 (HPRD) [PMID 14743216]; PDCD5 (IntAct) [PMID 17353931]; PDCD6IP (IntAct) [PMID 17353931]; PDHB (IntAct) [PMID 17353931]; PER1 (BioGRID) [PMID 33961781]; PER2 (BioGRID) [PMID 33961781]; PFAS (IntAct/BioGRID) [PMID 17353931]; PFDN2 (IntAct) [PMID 17353931]; PFKM (IntAct) [PMID 17353931]; PFKP (IntAct/BioGRID) [PMID 17353931].
MCC interacts with PGRMC1 (IntAct) [PMID 17353931]; PHB2 (IntAct) [PMID 17353931]; PLCD3 (BioGRID) [PMID 33961781]; PLD1 (BioGRID) [PMID 33961781]; PNKP (IntAct/BioGRID) [PMID 32296183]; PNP (IntAct) [PMID 17353931]; PNPT1 (IntAct) [PMID 17353931]; POLL (IntAct/BioGRID) [PMID 32296183]; POLR1B (HPRD) [PMID 14743216]; POLR1D (HPRD) [PMID 14743216]; POLR1E (BioGRID/HPRD) [PMID 14743216, 33961781]; POLR1G (BioGRID/HPRD) [PMID 14743216, 33961781]; POLR2H (HPRD) [PMID 14743216]; POLR2L (HPRD) [PMID 14743216]; POLR3A (BioGRID) [PMID 33961781]; PPIB (IntAct) [PMID 17353931]; PPP2CB (IntAct) [PMID 17353931]; PPP2R1A (IntAct/BioGRID) [PMID 17353931]; PRPF18 (IntAct/BioGRID) [PMID 32296183]; PSMA1 (IntAct) [PMID 17353931]; PSMA3 (IntAct) [PMID 17353931]; PSMA6 (IntAct) [PMID 17353931]; PSMA7 (IntAct) [PMID 17353931]; PSMB3 (IntAct) [PMID 17353931]; PSMD13 (IntAct) [PMID 17353931].
MCC interacts with PSMD14 (IntAct) [PMID 17353931]; PSMD2 (IntAct/BioGRID) [PMID 17353931]; PSMD6 (IntAct) [PMID 17353931]; PSMD8 (IntAct) [PMID 17353931]; PSME3 (IntAct/BioGRID) [PMID 17353931]; PTGES3 (IntAct) [PMID 17353931]; PTPN3 (IntAct/BioGRID) [PMID 28330616, 28675297]; PUS7 (IntAct) [PMID 17353931]; PYCR2 (IntAct) [PMID 17353931]; RAB11FIP5 (BioGRID) [PMID 33961781]; RAB1B (IntAct) [PMID 17353931]; RAB21 (IntAct) [PMID 17353931]; RAB2A (IntAct) [PMID 17353931]; RAB7A (IntAct) [PMID 17353931]; RALY (BioGRID) [PMID 33961781]; RANBP1 (IntAct) [PMID 17353931]; RAP1B (IntAct) [PMID 17353931]; RASAL2 (IntAct/BioGRID/HPRD) [PMID 14743216, 17353931, 32296183, 33961781]; RBM12 (BioGRID) [PMID 35271311]; RBM14 (BioGRID) [PMID 35271311]; RCOR3 (IntAct/BioGRID) [PMID 32296183]; REL (HPRD) [PMID 14743216]; RELA (HPRD) [PMID 14743216]; REXO2 (IntAct) [PMID 17353931]; RHOC (IntAct) [PMID 17353931].
MCC interacts with RNF138 (BioGRID) [PMID 33961781]; RPL23A (IntAct) [PMID 17353931]; RPL24 (IntAct) [PMID 17353931]; RPS14 (IntAct) [PMID 17353931]; RPS3A (IntAct) [PMID 17353931]; RPS6KA3 (IntAct) [PMID 17353931]; RRM1 (IntAct) [PMID 17353931]; SAR1A (IntAct) [PMID 17353931]; SCRIB (IntAct/BioGRID) [PMID 19555689, 29144123, 30126976, 33961781]; SDHB (IntAct) [PMID 17353931]; SEC13 (IntAct) [PMID 17353931]; SEC61B (IntAct/BioGRID) [PMID 24412244]; SEC63 (IntAct) [PMID 17353931]; SEPTIN2 (IntAct) [PMID 17353931]; SF3B6 (IntAct) [PMID 17353931]; SFRP4 (IntAct/BioGRID) [PMID 24412244]; SFXN1 (IntAct) [PMID 17353931]; SHANK1 (IntAct) [PMID 29144123, 30126976]; SKP1 (HPRD) [PMID 14743216]; SLTM (IntAct/BioGRID) [PMID 32296183]; SLU7 (IntAct/BioGRID) [PMID 32296183]; SMC3 (IntAct) [PMID 17353931]; SMC4 (IntAct) [PMID 17353931]; SNRNP200 (IntAct/BioGRID) [PMID 17353931]; SNRPB2 (IntAct) [PMID 17353931].
MCC interacts with SNX27 (IntAct/BioGRID) [PMID 19555689, 35271311]; SNX3 (IntAct) [PMID 17353931]; SNX33 (BioGRID) [PMID 33961781]; SOD2 (IntAct) [PMID 17353931]; SP110 (BioGRID) [PMID 31753913]; SSRP1 (IntAct) [PMID 17353931]; STK24 (IntAct/BioGRID) [PMID 17353931]; STOML2 (IntAct) [PMID 17353931]; STOX2 (BioGRID) [PMID 33961781]; STRIP1 (BioGRID) [PMID 17353931]; STRN (IntAct/BioGRID) [PMID 17353931]; STRN3 (IntAct/BioGRID) [PMID 17353931]; STRN4 (IntAct/BioGRID) [PMID 17353931]; STX16 (BioGRID) [PMID 33961781]; SUPT16H (IntAct) [PMID 17353931]; SYMPK (IntAct) [PMID 17353931]; SYNC (IntAct/BioGRID) [PMID 28514442, 33961781]; SYT17 (IntAct/BioGRID) [PMID 32296183]; SYT6 (IntAct/BioGRID) [PMID 32296183]; TAGLN2 (IntAct) [PMID 17353931]; TALDO1 (IntAct) [PMID 17353931]; TARS1 (IntAct/BioGRID) [PMID 17353931]; TASOR (BioGRID) [PMID 33961781]; TBCA (IntAct) [PMID 17353931]; TCEA2 (IntAct/BioGRID) [PMID 32296183].
MCC interacts with TCEANC (IntAct/BioGRID) [PMID 32296183]; TFAM (IntAct) [PMID 17353931]; TFRC (IntAct) [PMID 17353931]; TGFB1 (IntAct/BioGRID) [PMID 24412244]; THAP7 (IntAct/BioGRID) [PMID 32296183]; TKT (IntAct) [PMID 17353931]; TMA16 (IntAct) [PMID 17353931]; TMED2 (IntAct) [PMID 17353931]; TMX1 (IntAct) [PMID 17353931]; TP53RK (IntAct) [PMID 17353931]; TPM2 (IntAct) [PMID 17353931]; TPM3 (IntAct/BioGRID) [PMID 17353931]; TPP2 (IntAct) [PMID 17353931]; TRIM67 (BioGRID) [PMID 36215168]; TRIOBP (BioGRID) [PMID 33961781]; TRMO (IntAct/BioGRID) [PMID 24412244]; TRMT112 (IntAct) [PMID 17353931]; TRMT2A (IntAct/BioGRID) [PMID 32296183]; TSFM (IntAct) [PMID 17353931]; TSHZ2 (IntAct/BioGRID) [PMID 32296183]; TSN (IntAct) [PMID 17353931]; TSTD2 (IntAct/BioGRID) [PMID 24412244]; TUFM (IntAct) [PMID 17353931]; TXLNA (IntAct/BioGRID) [PMID 32296183]; UACA (BioGRID) [PMID 33961781].
MCC interacts with UBA2 (IntAct) [PMID 17353931]; UBE2M (IntAct) [PMID 17353931]; UBR4 (BioGRID) [PMID 33961781]; UBXN1 (IntAct) [PMID 17353931]; UCHL1 (IntAct) [PMID 17353931]; UGGT1 (IntAct) [PMID 17353931]; UTP14C (IntAct/BioGRID) [PMID 32296183]; VARS1 (IntAct) [PMID 17353931]; VCP (IntAct/BioGRID) [PMID 17353931]; VDAC1 (IntAct/BioGRID) [PMID 17353931]; VHL (IntAct/BioGRID) [PMID 17353931]; VIRMA (BioGRID) [PMID 29507755]; VPS35 (IntAct/BioGRID) [PMID 17353931]; WDR5 (IntAct) [PMID 17353931]; WDR76 (BioGRID) [PMID 33961781]; WHAMMP3 (BioGRID) [PMID 33961781]; WHRN (IntAct/BioGRID) [PMID 27173435]; YWHAB (BioGRID) [PMID 35271311]; YWHAE (BioGRID) [PMID 35271311]; YWHAG (BioGRID) [PMID 35271311]; YWHAZ (BioGRID) [PMID 35271311]; ZBTB48 (IntAct/BioGRID) [PMID 32296183]; ZMYM1 (BioGRID) [PMID 33961781]; ZNF12 (IntAct/BioGRID) [PMID 32296183]; ZNF189 (IntAct/BioGRID) [PMID 24412244].
MCC interacts with ZNF202 (IntAct/BioGRID) [PMID 32296183]; ZNF264 (IntAct/BioGRID) [PMID 32296183]; ZNF3 (IntAct/BioGRID) [PMID 32296183]; ZNF35 (IntAct/BioGRID) [PMID 32296183]; ZNF417 (IntAct/BioGRID) [PMID 32296183]; ZNF438 (IntAct/BioGRID) [PMID 32296183]; ZNF497 (IntAct/BioGRID) [PMID 32296183]; ZNF543 (IntAct/BioGRID) [PMID 32296183]; ZNF644 (BioGRID) [PMID 33961781]; ZNF648 (IntAct/BioGRID) [PMID 32296183]; ZNF770 (BioGRID) [PMID 33961781]; ZNF792 (IntAct/BioGRID) [PMID 32296183]; ZNF865 (BioGRID) [PMID 33961781].
MCC is in a complex with CHUK (CORUM) [PMID 14743216]; CUL1 (CORUM) [PMID 14743216]; FBXW11 (CORUM) [PMID 14743216]; IKBKB (CORUM) [PMID 14743216]; IKBKG (CORUM) [PMID 14743216]; IQGAP2 (CORUM) [PMID 14743216]; KPNA2 (CORUM) [PMID 14743216]; LRPPRC (CORUM) [PMID 14743216]; MTIF2 (CORUM) [PMID 14743216]; NFKB1 (CORUM) [PMID 14743216]; NFKB2 (CORUM) [PMID 14743216]; NFKBIB (CORUM) [PMID 14743216]; PDCD2 (CORUM) [PMID 14743216]; POLR1A (CORUM) [PMID 14743216]; POLR1B (CORUM) [PMID 14743216]; POLR1D (CORUM) [PMID 14743216]; POLR1E (CORUM) [PMID 14743216]; POLR1G (CORUM) [PMID 14743216]; POLR2H (CORUM) [PMID 14743216]; POLR2L (CORUM) [PMID 14743216]; RASAL2 (CORUM) [PMID 14743216]; REL (CORUM) [PMID 14743216]; RELA (CORUM) [PMID 14743216]; SKP1 (CORUM) [PMID 14743216].